# cobalamin transport

Organism: Drosophila melanogaster
Source: Gene Ontology annotations
Aspect: biological process
Evidence codes: IBA biological aspect of ancestor; IEA electronic annotation

The directed movement of cobalamin (vitamin B12), a water-soluble vitamin characterized by possession of a corrin nucleus containing a cobalt atom, into, out of or within a cell, or between cells, by means of some agent such as a transporter or pore.

Genes annotated directly (1):
- CG3556 (uncharacterized protein): involved in, IEA; IBA

Identifier: GO:0015889
Synonyms: vitamin B12 transport
Parent terms: is a vitamin transport; is a nitrogen compound transport
